# B cell, Peyer patch

Organism: Mus musculus
Source: CellMarker 2.0
Tissue: Peyer patch
Condition: normal

Marker genes (1):
- Ptprc (protein tyrosine phosphatase receptor type C): reported as CD45R; experiment (PMID 24182520)

Cell Ontology: CL:0000236
Papers: Three-dimensional reconstruction of murine Peyer's patches from immunostained cryosections. Microscopy and microanalysis : the official journal of Microscopy Society of 2013 (PMID 24182520)
